Organism: Homo sapiens
Source: miEAA, GO Annotations indirect mature

microRNAs (328):
hsa-let-7a-5p, hsa-let-7b-5p, hsa-let-7c-5p, hsa-let-7d-5p, hsa-let-7e-5p, hsa-let-7f-5p, hsa-let-7g-5p, hsa-let-7i-5p, hsa-miR-1-3p, hsa-miR-1-5p, hsa-miR-101-3p, hsa-miR-101-5p, hsa-miR-106a-5p, hsa-miR-106b-5p, hsa-miR-107, hsa-miR-1199-5p, hsa-miR-1224-3p, hsa-miR-1226-3p, hsa-miR-1237-3p, hsa-miR-1237-5p, hsa-miR-1247-3p, hsa-miR-1248, hsa-miR-1249-5p, hsa-miR-1252-3p, hsa-miR-125a-3p,
hsa-miR-125a-5p, hsa-miR-125b-5p, hsa-miR-126-3p, hsa-miR-126-5p, hsa-miR-1260a, hsa-miR-1260b, hsa-miR-1271-3p, hsa-miR-1277-5p, hsa-miR-1293, hsa-miR-1296-3p, hsa-miR-130a-3p, hsa-miR-130b-3p, hsa-miR-133a-3p, hsa-miR-134-5p, hsa-miR-1343-3p, hsa-miR-1343-5p, hsa-miR-140-5p, hsa-miR-141-5p, hsa-miR-145-5p, hsa-miR-1468-3p, hsa-miR-146a-5p, hsa-miR-146b-5p, hsa-miR-147a, hsa-miR-148a-3p, hsa-miR-148b-3p,
hsa-miR-149-3p, hsa-miR-149-5p, hsa-miR-150-5p, hsa-miR-152-3p, hsa-miR-15a-5p, hsa-miR-15b-5p, hsa-miR-16-1-3p, hsa-miR-16-5p, hsa-miR-17-5p, hsa-miR-181a-5p, hsa-miR-185-5p, hsa-miR-186-5p, hsa-miR-18a-3p, hsa-miR-1910-3p, hsa-miR-193a-3p, hsa-miR-194-3p, hsa-miR-195-5p, hsa-miR-1972, hsa-miR-199a-3p, hsa-miR-199a-5p, hsa-miR-19a-3p, hsa-miR-19b-3p, hsa-miR-200b-3p, hsa-miR-200c-3p, hsa-miR-203a-3p,
hsa-miR-203b-3p, hsa-miR-205-3p, hsa-miR-205-5p, hsa-miR-206, hsa-miR-20a-5p, hsa-miR-20b-5p, hsa-miR-21-5p, hsa-miR-221-3p, hsa-miR-224-5p, hsa-miR-2276-5p, hsa-miR-2278, hsa-miR-24-3p, hsa-miR-26b-5p, hsa-miR-296-5p, hsa-miR-297, hsa-miR-299-3p, hsa-miR-29a-3p, hsa-miR-29b-3p, hsa-miR-29c-3p, hsa-miR-301a-3p, hsa-miR-301b-3p, hsa-miR-302b-3p, hsa-miR-302d-3p, hsa-miR-3065-3p, hsa-miR-30b-5p,
hsa-miR-30c-5p, hsa-miR-3121-3p, hsa-miR-3126-5p, hsa-miR-3127-3p, hsa-miR-3156-3p, hsa-miR-3160-3p, hsa-miR-3163, hsa-miR-3173-5p, hsa-miR-3178, hsa-miR-3179, hsa-miR-3180, hsa-miR-3180-3p, hsa-miR-3196, hsa-miR-3202, hsa-miR-320a-3p, hsa-miR-329-3p, hsa-miR-330-3p, hsa-miR-335-5p, hsa-miR-338-3p, hsa-miR-33b-3p, hsa-miR-345-3p, hsa-miR-34a-5p, hsa-miR-34b-3p, hsa-miR-361-3p, hsa-miR-361-5p,
hsa-miR-362-3p, hsa-miR-363-5p, hsa-miR-3646, hsa-miR-3662, hsa-miR-3666, hsa-miR-369-3p, hsa-miR-3692-5p, hsa-miR-3714, hsa-miR-372-3p, hsa-miR-373-3p, hsa-miR-374a-5p, hsa-miR-374b-3p, hsa-miR-374b-5p, hsa-miR-377-5p, hsa-miR-378a-3p, hsa-miR-383-5p, hsa-miR-3924, hsa-miR-3927-3p, hsa-miR-3936, hsa-miR-3940-3p, hsa-miR-3941, hsa-miR-3960, hsa-miR-410-3p, hsa-miR-423-3p, hsa-miR-423-5p,
hsa-miR-424-5p, hsa-miR-4263, hsa-miR-4264, hsa-miR-4267, hsa-miR-4281, hsa-miR-4284, hsa-miR-4286, hsa-miR-429, hsa-miR-4290, hsa-miR-4295, hsa-miR-4301, hsa-miR-4319, hsa-miR-4446-5p, hsa-miR-4447, hsa-miR-4451, hsa-miR-4458, hsa-miR-4467, hsa-miR-4472, hsa-miR-4474-5p, hsa-miR-4476, hsa-miR-4483, hsa-miR-4486, hsa-miR-4488, hsa-miR-4497, hsa-miR-4500,
hsa-miR-450b-3p, hsa-miR-4510, hsa-miR-4519, hsa-miR-451a, hsa-miR-451b, hsa-miR-4524a-5p, hsa-miR-4524b-5p, hsa-miR-4530, hsa-miR-4537, hsa-miR-4539, hsa-miR-454-3p, hsa-miR-455-3p, hsa-miR-4632-3p, hsa-miR-4633-3p, hsa-miR-4650-5p, hsa-miR-4661-5p, hsa-miR-4662a-5p, hsa-miR-4671-3p, hsa-miR-4697-5p, hsa-miR-4707-3p, hsa-miR-4708-3p, hsa-miR-4713-3p, hsa-miR-4713-5p, hsa-miR-4719, hsa-miR-4728-5p,
hsa-miR-4732-3p, hsa-miR-4735-5p, hsa-miR-4789-5p, hsa-miR-4797-3p, hsa-miR-483-3p, hsa-miR-495-3p, hsa-miR-497-5p, hsa-miR-500b-3p, hsa-miR-503-5p, hsa-miR-504-5p, hsa-miR-508-5p, hsa-miR-515-3p, hsa-miR-5193, hsa-miR-519e-3p, hsa-miR-520a-5p, hsa-miR-520g-3p, hsa-miR-520h, hsa-miR-525-5p, hsa-miR-532-3p, hsa-miR-548aj-5p, hsa-miR-548aw, hsa-miR-548f-5p, hsa-miR-548g-5p, hsa-miR-548x-5p, hsa-miR-550a-3-5p,
hsa-miR-550a-5p, hsa-miR-5587-3p, hsa-miR-567, hsa-miR-568, hsa-miR-5682, hsa-miR-5688, hsa-miR-5692a, hsa-miR-5692b, hsa-miR-5692c, hsa-miR-5693, hsa-miR-5694, hsa-miR-5702, hsa-miR-5708, hsa-miR-574-5p, hsa-miR-576-5p, hsa-miR-598-5p, hsa-miR-603, hsa-miR-6071, hsa-miR-6086, hsa-miR-6090, hsa-miR-6127, hsa-miR-6129, hsa-miR-6130, hsa-miR-6133, hsa-miR-615-5p,
hsa-miR-619-5p, hsa-miR-626, hsa-miR-629-3p, hsa-miR-638, hsa-miR-646, hsa-miR-6499-3p, hsa-miR-6500-5p, hsa-miR-6501-3p, hsa-miR-6506-5p, hsa-miR-6511a-5p, hsa-miR-6516-5p, hsa-miR-660-3p, hsa-miR-670-5p, hsa-miR-6729-3p, hsa-miR-6734-3p, hsa-miR-6742-3p, hsa-miR-6745, hsa-miR-6748-5p, hsa-miR-6751-3p, hsa-miR-6752-3p, hsa-miR-6755-5p, hsa-miR-6756-3p, hsa-miR-6756-5p, hsa-miR-6759-5p, hsa-miR-6766-5p,
hsa-miR-6769a-5p, hsa-miR-6769b-5p, hsa-miR-6770-3p, hsa-miR-6777-5p, hsa-miR-6783-3p, hsa-miR-6783-5p, hsa-miR-6785-5p, hsa-miR-6793-5p, hsa-miR-6797-5p, hsa-miR-6798-5p, hsa-miR-6799-3p, hsa-miR-6799-5p, hsa-miR-6816-5p, hsa-miR-6818-5p, hsa-miR-6820-5p, hsa-miR-6825-5p, hsa-miR-6831-5p, hsa-miR-6838-3p, hsa-miR-6838-5p, hsa-miR-6846-5p, hsa-miR-6848-5p, hsa-miR-6852-5p, hsa-miR-6867-3p, hsa-miR-6867-5p, hsa-miR-6868-3p,
hsa-miR-6870-3p, hsa-miR-6871-3p, hsa-miR-6873-5p, hsa-miR-6874-5p, hsa-miR-6875-5p, hsa-miR-6876-3p, hsa-miR-6876-5p, hsa-miR-6883-5p, hsa-miR-6889-5p, hsa-miR-7-1-3p, hsa-miR-7-2-3p, hsa-miR-7108-3p, hsa-miR-7113-3p, hsa-miR-718, hsa-miR-766-3p, hsa-miR-769-3p, hsa-miR-8072, hsa-miR-8485, hsa-miR-885-3p, hsa-miR-9-5p, hsa-miR-93-3p, hsa-miR-93-5p, hsa-miR-937-5p, hsa-miR-939-3p, hsa-miR-939-5p,
hsa-miR-942-3p, hsa-miR-95-5p, hsa-miR-98-5p

microRNA set: lactation (GO:0007595)
